# integrin binding

Organism: Gallus gallus
Source: Gene Ontology annotations
Aspect: molecular function
Evidence codes: IBA biological aspect of ancestor; IEA electronic annotation; IPI physical interaction; ISS sequence or structural similarity

Binding to an integrin.

Genes annotated directly (7):
- IGF2 (insulin like growth factor 2): enables, IEA; ISS
- FGF2 (fibroblast growth factor 2): enables, ISS
- NRG1 (neuregulin 1): enables, ISS; IEA
- MYH9 (myosin, heavy chain 9, non-muscle): enables, IEA; ISS PMID:1912569
- ILK (integrin linked kinase): enables, ISS; IEA
- PTK2 (protein tyrosine kinase 2): enables, IPI with UniProtKB:P07228 (occurs in mesenchymal stem cell) PMID:17604018
- FGF1 (fibroblast growth factor 1): enables, ISS

Genes annotated directly: enables, IBA; IEA (15):
ITGB1, LAMB1, ADAM9, JAM3, CYR61, ITGB1BP1, SEMA7A, CCN3, SPP1, FN1, FERMT3, TNN, ITGB6, ITGB3, GPNMB

Genes annotated directly: enables, IBA (14):
CTGFL, FERMT1, LOC107049666, TLN2, WISP1, ITGB4, NF2, ITGBL1, NF2L, ITGB5, WISP2, ITGB2, FERMT2, TLN1

Genes annotated directly: enables, IEA (41):
- PTPN2 (protein tyrosine phosphatase non-receptor type 2)
- VCAM1 (vascular cell adhesion molecule 1)
- NISCH (nischarin)
- VWF (von Willebrand factor)
- UTRN (utrophin)
- A0A8V0ZI40
- CD9 (CD9 molecule)
- THY1 (Thy-1 cell surface antigen)
- CD151 (CD151 molecule)
- THBS1 (thrombospondin 1)
- SRC (SRC proto-oncogene, non-receptor tyrosine kinase)
- LRP12 (LDL receptor related protein 12)
- FBN1 (fibrillin 1)
- FAP (fibroblast activation protein alpha)
- ADAM17 (ADAM metallopeptidase domain 17)
- NPNT (nephronectin)
- CD81 (CD81 molecule)
- LGALS8 (galectin 8)
- TSPAN4 (tetraspanin 4)
- LAMA5 (laminin subunit alpha 5)
- CALR (calreticulin)
- IGF1 (insulin like growth factor 1)
- CDH17 (cadherin 17)
- COL16A1 (collagen type XVI alpha 1 chain)
- MFGE8 (milk fat globule EGF and factor V/VIII domain containing)
- ANXA7 (annexin A7)
- COL4A3 (collagen type IV alpha 3 chain)
- EMP2 (epithelial membrane protein 2)
- KDR (kinase insert domain receptor)
- SLC6A4 (solute carrier family 6 member 4)
- PTPRZ1 (protein tyrosine phosphatase, receptor type Z1)
- ITGAV (integrin subunit alpha V)
- P4HB (prolyl 4-hydroxylase subunit beta)
- SVEP1 (sushi, von Willebrand factor type A, EGF and pentraxin domain containing 1)
- TNC (tenascin C)
- FRMD5 (FERM domain containing 5)
- S1PR2 (sphingosine-1-phosphate receptor 2)
- FBLN5 (fibulin 5)
- TSTD1 (thiosulfate sulfurtransferase like domain containing 1)
- ANGPTL3 (angiopoietin like 3)
- JAM2 (junctional adhesion molecule 2)

Further genes annotated to more specific terms (1):
MADCAM1

Identifier: GO:0005178
Parent terms: is a signaling receptor binding; is a protein-containing complex binding; is a cell adhesion molecule binding
Child terms with annotated genes: integrin binding involved in cell-matrix adhesion (3)
